Organism: Homo sapiens
Source: DISEASES (Jensen lab), knowledge channel; confidence from 1 to 5

Genes annotated directly (3):
- BCR (BCR activator of RhoGEF and GTPase): confidence 5, MedlinePlus
- ABL1 (ABL proto-oncogene 1, non-receptor tyrosine kinase): confidence 5, MedlinePlus
- ABCB7 (ATP binding cassette subfamily B member 7): confidence 5, MedlinePlus

Term: chronic myeloid leukemia
A myeloid leukemia that is characterized by over production of white blood cells.
Identifier: DOID:8552
Synonyms: chronic granulocytic leukaemia; chronic granulocytic leukemia; chronic granulocytic leukemias; chronic myelocytic leukemia; chronic myelocytic leukemias; chronic myelogenous leukaemia
Parent terms: is a myeloid neoplasm; is a myeloid leukemia
